Organism: Arabidopsis thaliana
Source: Gene Ontology annotations
Aspect: biological process
Evidence codes: IDA direct assay

Genes annotated directly (3):
- RIC3 (ROP-interactive CRIB motif-containing protein 3): acts upstream of or within, IDA PMID:18591430
- RIC4 (ROP-interactive CRIB motif-containing protein 4): acts upstream of or within, IDA PMID:18591430
- ROP1 (RHO-related protein from plants 1): acts upstream of or within, IDA PMID:18591430

Further genes annotated to more specific terms (2):
- AT1G16860 (Ubiquitin-specific protease family C19-related protein)
- AT1G78880 (Ubiquitin-specific protease family C19-related protein)

GO term: regulation of exocytosis
Any process that modulates the frequency, rate or extent of exocytosis.
Identifier: GO:0017157
Parent terms: is a regulation of vesicle-mediated transport; is a regulation of secretion by cell
Regulates: regulates exocytosis
Child terms with annotated genes: negative regulation of exocytosis (2)
